Organism: Homo sapiens
Source: miEAA, GO Annotations indirect mature

microRNAs (448):
hsa-miR-1914-3p, hsa-miR-371a-5p, hsa-miR-146a-5p, hsa-miR-1307-3p, hsa-miR-548y, hsa-miR-186-3p, hsa-miR-205-3p, hsa-miR-4666a-3p, hsa-miR-6877-3p, hsa-miR-4725-3p, hsa-miR-5007-3p, hsa-miR-3672, hsa-miR-646, hsa-miR-1283, hsa-miR-3617-5p, hsa-miR-26b-5p, hsa-miR-4722-3p, hsa-miR-642a-5p, hsa-miR-548bb-5p, hsa-miR-6788-5p, hsa-miR-7845-5p, hsa-miR-4795-5p, hsa-miR-6894-3p, hsa-miR-6787-3p, hsa-miR-3613-3p,
hsa-miR-5194, hsa-miR-561-3p, hsa-miR-4646-3p, hsa-miR-454-3p, hsa-miR-1229-3p, hsa-miR-5189-3p, hsa-miR-362-3p, hsa-miR-767-3p, hsa-miR-372-5p, hsa-let-7f-1-3p, hsa-miR-301b-3p, hsa-miR-4695-3p, hsa-miR-590-3p, hsa-miR-301a-3p, hsa-miR-5094, hsa-miR-3121-5p, hsa-miR-548b-5p, hsa-miR-4717-5p, hsa-miR-4659a-5p, hsa-miR-1304-3p, hsa-miR-4485-5p, hsa-miR-32-3p, hsa-miR-6751-5p, hsa-miR-590-5p, hsa-miR-8053,
hsa-miR-580-5p, hsa-miR-616-5p, hsa-miR-6083, hsa-miR-7113-5p, hsa-miR-1281, hsa-miR-889-3p, hsa-miR-450b-5p, hsa-miR-1285-3p, hsa-miR-106b-5p, hsa-miR-548w, hsa-miR-520g-3p, hsa-miR-512-3p, hsa-miR-4711-3p, hsa-miR-1305, hsa-miR-6783-5p, hsa-miR-197-5p, hsa-miR-3688-3p, hsa-miR-30e-5p, hsa-miR-135a-5p, hsa-miR-1247-3p, hsa-let-7g-3p, hsa-miR-3152-5p, hsa-miR-3155a, hsa-miR-5196-5p, hsa-miR-202-3p,
hsa-miR-548ak, hsa-miR-3132, hsa-miR-548d-5p, hsa-miR-30c-1-3p, hsa-miR-643, hsa-miR-802, hsa-miR-6836-3p, hsa-miR-449b-3p, hsa-miR-6845-3p, hsa-miR-152-3p, hsa-miR-1468-3p, hsa-miR-3133, hsa-miR-548ae-5p, hsa-miR-6776-5p, hsa-miR-5590-5p, hsa-miR-612, hsa-miR-373-5p, hsa-miR-140-5p, hsa-miR-4312, hsa-miR-30c-2-3p, hsa-miR-615-3p, hsa-miR-6736-3p, hsa-miR-7851-3p, hsa-miR-628-3p, hsa-miR-6746-5p,
hsa-miR-548ab, hsa-miR-744-5p, hsa-miR-605-5p, hsa-miR-548f-5p, hsa-miR-6833-3p, hsa-miR-548c-5p, hsa-miR-92b-3p, hsa-miR-4266, hsa-miR-130a-3p, hsa-miR-520f-3p, hsa-miR-4511, hsa-miR-519c-3p, hsa-miR-4539, hsa-miR-6742-3p, hsa-miR-1249-5p, hsa-miR-6879-3p, hsa-miR-6872-3p, hsa-miR-24-3p, hsa-miR-4284, hsa-miR-6780b-5p, hsa-miR-4537, hsa-miR-455-5p, hsa-miR-7158-5p, hsa-miR-6873-3p, hsa-miR-20a-5p,
hsa-let-7a-3p, hsa-miR-106a-5p, hsa-miR-548au-5p, hsa-miR-6819-3p, hsa-miR-3165, hsa-miR-548z, hsa-miR-6894-5p, hsa-miR-6716-5p, hsa-miR-2277-3p, hsa-miR-381-3p, hsa-miR-4681, hsa-miR-4797-5p, hsa-miR-593-3p, hsa-miR-1976, hsa-miR-3681-3p, hsa-miR-6884-5p, hsa-miR-5003-3p, hsa-miR-7-5p, hsa-miR-633, hsa-miR-676-3p, hsa-miR-548am-5p, hsa-miR-374a-5p, hsa-miR-4316, hsa-miR-6747-3p, hsa-miR-3121-3p,
hsa-miR-506-5p, hsa-miR-5688, hsa-miR-222-3p, hsa-miR-4271, hsa-miR-514a-3p, hsa-miR-4495, hsa-miR-2355-3p, hsa-miR-9500, hsa-miR-545-3p, hsa-miR-4428, hsa-miR-1185-2-3p, hsa-miR-27a-3p, hsa-miR-4433a-5p, hsa-miR-187-5p, hsa-miR-493-5p, hsa-miR-519d-3p, hsa-miR-4295, hsa-miR-873-3p, hsa-miR-500b-3p, hsa-miR-211-3p, hsa-let-7b-5p, hsa-miR-223-5p, hsa-miR-4709-5p, hsa-miR-548ad-5p, hsa-miR-30b-5p,
hsa-miR-106b-3p, hsa-miR-5197-5p, hsa-miR-7-2-3p, hsa-miR-130b-3p, hsa-miR-30c-5p, hsa-miR-759, hsa-miR-661, hsa-miR-4747-5p, hsa-miR-6870-5p, hsa-miR-4433b-5p, hsa-miR-484, hsa-miR-98-3p, hsa-miR-548ay-5p, hsa-miR-4719, hsa-miR-1277-5p, hsa-miR-6860, hsa-miR-520d-5p, hsa-miR-19a-3p, hsa-miR-6844, hsa-miR-574-5p, hsa-miR-6888-3p, hsa-miR-6891-3p, hsa-miR-4774-3p, hsa-miR-4803, hsa-miR-630,
hsa-miR-548ac, hsa-miR-6829-3p, hsa-miR-3120-5p, hsa-miR-6782-5p, hsa-miR-95-5p, hsa-miR-30d-5p, hsa-miR-7847-3p, hsa-miR-3929, hsa-miR-1229-5p, hsa-miR-155-5p, hsa-miR-518a-5p, hsa-let-7b-3p, hsa-miR-3913-3p, hsa-miR-221-3p, hsa-miR-4279, hsa-miR-527, hsa-miR-6514-3p, hsa-miR-377-3p, hsa-miR-548h-3p, hsa-miR-205-5p, hsa-miR-409-5p, hsa-miR-5694, hsa-miR-3926, hsa-miR-5571-5p, hsa-miR-664a-3p,
hsa-miR-4786-5p, hsa-miR-181b-5p, hsa-miR-124-3p, hsa-miR-2276-5p, hsa-miR-6842-5p, hsa-miR-3196, hsa-miR-3119, hsa-miR-148b-3p, hsa-miR-6864-3p, hsa-miR-98-5p, hsa-miR-6738-5p, hsa-miR-192-5p, hsa-miR-4438, hsa-miR-27b-3p, hsa-miR-129-5p, hsa-miR-130b-5p, hsa-miR-2276-3p, hsa-miR-548j-5p, hsa-miR-511-3p, hsa-miR-548i, hsa-miR-122-5p, hsa-miR-215-5p, hsa-miR-4796-3p, hsa-miR-519b-3p, hsa-miR-6895-3p,
hsa-miR-8071, hsa-miR-1972, hsa-miR-200c-3p, hsa-miR-338-5p, hsa-miR-181d-5p, hsa-miR-1228-3p, hsa-miR-495-3p, hsa-miR-4789-3p, hsa-miR-6752-5p, hsa-miR-128-3p, hsa-miR-21-5p, hsa-miR-1-3p, hsa-miR-524-5p, hsa-miR-6818-3p, hsa-miR-6852-5p, hsa-miR-603, hsa-miR-4634, hsa-miR-3973, hsa-miR-3605-5p, hsa-miR-4753-3p, hsa-miR-548h-5p, hsa-miR-299-5p, hsa-miR-7977, hsa-miR-455-3p, hsa-miR-4789-5p,
hsa-miR-4442, hsa-miR-4685-5p, hsa-miR-526b-3p, hsa-miR-5011-5p, hsa-miR-651-5p, hsa-miR-196a-3p, hsa-miR-3190-5p, hsa-miR-548p, hsa-miR-7704, hsa-miR-548ap-5p, hsa-miR-8085, hsa-miR-26a-5p, hsa-miR-6782-3p, hsa-miR-93-5p, hsa-miR-4433b-3p, hsa-let-7a-2-3p, hsa-miR-4262, hsa-miR-383-3p, hsa-miR-1284, hsa-miR-2681-5p, hsa-miR-196a-5p, hsa-miR-5692a, hsa-miR-3192-5p, hsa-miR-6516-5p, hsa-miR-3180,
hsa-miR-548as-5p, hsa-miR-29c-3p, hsa-let-7f-2-3p, hsa-miR-6734-5p, hsa-miR-5680, hsa-miR-29b-3p, hsa-miR-5092, hsa-miR-4659b-5p, hsa-miR-132-3p, hsa-miR-300, hsa-miR-3155b, hsa-miR-9-5p, hsa-miR-4286, hsa-miR-641, hsa-miR-6825-5p, hsa-miR-6499-3p, hsa-miR-5586-3p, hsa-miR-490-3p, hsa-miR-6741-5p, hsa-miR-190a-3p, hsa-miR-548aq-5p, hsa-miR-1185-1-3p, hsa-miR-6811-5p, hsa-miR-6072, hsa-miR-1294,
hsa-miR-100-3p, hsa-miR-548c-3p, hsa-miR-6727-3p, hsa-miR-1252-5p, hsa-miR-329-3p, hsa-miR-559, hsa-miR-4698, hsa-miR-148a-3p, hsa-miR-6880-5p, hsa-miR-3161, hsa-miR-17-5p, hsa-miR-548s, hsa-miR-4733-5p, hsa-miR-4772-3p, hsa-miR-6835-5p, hsa-miR-513a-5p, hsa-miR-3187-3p, hsa-miR-7106-5p, hsa-miR-1252-3p, hsa-miR-181a-5p, hsa-miR-2392, hsa-miR-636, hsa-miR-607, hsa-miR-4301, hsa-miR-548x-5p,
hsa-miR-371b-5p, hsa-miR-7110-5p, hsa-miR-4473, hsa-miR-4529-5p, hsa-miR-181c-5p, hsa-miR-664b-3p, hsa-miR-5189-5p, hsa-miR-30a-5p, hsa-miR-516a-5p, hsa-miR-6807-5p, hsa-miR-6778-3p, hsa-miR-4768-5p, hsa-miR-149-5p, hsa-miR-6797-5p, hsa-miR-4478, hsa-miR-410-3p, hsa-miR-2054, hsa-miR-6771-5p, hsa-miR-6867-5p, hsa-miR-548bb-3p, hsa-miR-548d-3p, hsa-miR-4469, hsa-miR-548o-5p, hsa-miR-4533, hsa-miR-376c-3p,
hsa-miR-520h, hsa-let-7c-3p, hsa-miR-548b-3p, hsa-miR-548ar-5p, hsa-miR-6773-3p, hsa-miR-4638-5p, hsa-miR-6803-5p, hsa-miR-3646, hsa-miR-6828-3p, hsa-miR-8485, hsa-miR-6515-5p, hsa-miR-335-5p, hsa-miR-3184-5p, hsa-miR-3941, hsa-miR-5093, hsa-miR-203b-3p, hsa-miR-4691-3p, hsa-miR-6731-5p, hsa-miR-519a-3p, hsa-miR-4776-3p, hsa-miR-539-5p, hsa-miR-6511b-5p, hsa-miR-3180-3p, hsa-miR-6741-3p, hsa-miR-8064,
hsa-miR-19b-3p, hsa-miR-548a-5p, hsa-miR-3666, hsa-miR-4708-3p, hsa-miR-126-3p, hsa-miR-3942-3p, hsa-miR-4280, hsa-miR-6892-3p, hsa-miR-498-5p, hsa-miR-92a-3p, hsa-miR-940, hsa-miR-215-3p, hsa-miR-3116, hsa-miR-3124-3p, hsa-miR-7-1-3p, hsa-miR-548aw, hsa-miR-3187-5p, hsa-miR-6816-5p, hsa-miR-485-5p, hsa-miR-6765-3p, hsa-miR-4251, hsa-miR-212-3p, hsa-miR-20b-5p, hsa-miR-493-3p, hsa-miR-6516-3p,
hsa-miR-6890-3p, hsa-miR-548ah-5p, hsa-miR-6791-3p, hsa-miR-7151-3p, hsa-miR-4686, hsa-miR-127-5p, hsa-miR-199a-5p, hsa-miR-4731-3p, hsa-miR-1279, hsa-miR-514b-3p, hsa-miR-3609, hsa-miR-302c-3p, hsa-miR-183-5p, hsa-miR-6878-5p, hsa-miR-4668-3p, hsa-miR-548aj-5p, hsa-miR-423-5p, hsa-miR-548g-5p, hsa-miR-448, hsa-miR-216a-3p, hsa-miR-26b-3p, hsa-miR-6837-5p, hsa-miR-4801

microRNA set: low-density lipoprotein particle receptor activity (GO:0005041)
